Therapeutic Target Database, successful target

Drugs by highest clinical status
Approved: Teduglutide (modulator)
Phase 2: Elsiglutide (modulator)
Phase 1: SAN-134 (inhibitor); ZP-1848 (modulator)
Investigative: FE-203799 (modulator); AMX-256 (modulator)

Function: This is a receptor for glucagon-like peptide 2. The activity of this receptor is mediated by G proteins which activate adenylyl cyclase.
Class: GPCR secretin
Synonyms: GLP2R; GLP2 receptor
Gene: GLP2R
Target: Glucagon-like peptide 2 receptor (GLP2R)
